Organism: Rattus norvegicus
Source: Rat Genome Database disease ontology annotations
Evidence codes: ISO sequence orthology

Genes annotated directly (1):
- Vps11 (VPS11 core subunit of CORVET and HOPS complexes): ISO from OMIM; ISO from ClinVar PMID:25741868

Disease: hypomyelinating leukodystrophy 12
A hypomyelinating leukodystrophy characterized by autosomal recessive inheritance of severely delayed or even lack of psychomotor development that becomes apparent in the first months of life, acquired microcephaly and delayed myelination that has material basis in homozygous mutation in the VPS11 gene on chromosome 11q23.
Identifier: DOID:0060796
Synonyms: HLD12; neuroaxonal dystrophy, VPS11-related
Parent terms: is a autosomal recessive disease; is a hypomyelinating leukodystrophy
